Set: GOMF_TRANSAMINASE_ACTIVITY
Species: Mus musculus
Database: MSigDB 2026.2.Mm, GO molecular function
Description: transaminase activity
Exact source: GO:0008483

Members (23):
Aadat, Abat, Accs, Accsl, Agxt, Agxt2, Bcat1, Bcat2, Cisd1, Gfpt1, Gfpt2, Got1, Got1l1, Got2, Gpt, Gpt2, Kyat1, Kyat3, Mgat4a, Oat, Psat1, Tat, Tgm2
